Organism: Macaca mulatta
Source: Gene Ontology annotations
Aspect: molecular function
Evidence codes: IBA biological aspect of ancestor; IEA electronic annotation

Genes annotated directly (1):
- ANKS1B (ankyrin repeat and sterile alpha motif domain containing 1B): enables, IBA

Genes annotated directly: enables, IBA; IEA (6):
- ANKS1A (ankyrin repeat and sterile alpha motif domain containing 1A)
- CHN1 (chimerin 1)
- EFNA2
- EFNB2
- EFNB3
- NCK1 (NCK adaptor protein 1)

Genes annotated directly: enables, IEA; IBA (4):
- EFNA1
- EFNA3
- EFNA5
- EFNB1

Genes annotated directly: enables, IEA (12):
PTPN1, SRC, NGEF, LYN, CBL, PIK3CG, FYN, EFNA4, SIPA1L1, SHC1, ABL1, GRB2

GO term: ephrin receptor binding
Binding to an ephrin receptor.
Identifier: GO:0046875
Synonyms: Eph receptor binding
Parent terms: is a signaling receptor binding
